Organism: Rattus norvegicus
Source: Gene Ontology annotations
Aspect: biological process
Evidence codes: IBA biological aspect of ancestor; IDA direct assay; IEA electronic annotation; ISO sequence orthology; ISS sequence or structural similarity

Genes annotated directly (10):
- Lipf (lipase F, gastric type): acts upstream of or within, IDA PMID:15809022
- Me3 (malic enzyme 3): involved in, IEA; ISO
- Fh (fumarate hydratase): involved in, IBA; IEA; ISO
- Suclg1 (succinate-CoA ligase GDP/ADP-forming subunit alpha): involved in, ISO
- Mdh1b: involved in, IEA
- Sucla2 (succinate-CoA ligase ADP-forming subunit beta): involved in, IEA; ISO
- Me1 (malic enzyme 1): involved in, ISO; ISS PMID:7622060; ISS PMID:8187880
- Mdh2: involved in, IDA PMID:1898089; IEA; ISO
- Mdh1: involved in, IDA PMID:17447164; IEA; IBA
- D2hgdh (D-2-hydroxyglutarate dehydrogenase): involved in, IDA PMID:15070399; ISS; ISO

GO term: malate metabolic process
The chemical reactions and pathways involving malate, the anion of hydroxybutanedioic acid, a chiral hydroxydicarboxylic acid. The (+) enantiomer is an important intermediate in metabolism as a component of both the TCA cycle and the glyoxylate cycle.
Identifier: GO:0006108
Synonyms: malate metabolism
Parent terms: is a dicarboxylic acid metabolic process
